Compound: PD-404182
Species: Homo sapiens
Database: DGIdb

Targets (10):
- ALDH1A1 (aldehyde dehydrogenase 1 family member A1): DTC
- HPGD (15-hydroxyprostaglandin dehydrogenase): DTC
- CYP2C9 (cytochrome P450 family 2 subfamily C member 9): DTC
- HSD17B10 (hydroxysteroid 17-beta dehydrogenase 10): DTC
- MPHOSPH8 (M-phase phosphoprotein 8): DTC
- EHMT2 (euchromatic histone lysine methyltransferase 2): DTC
- MAPT (microtubule associated protein tau): DTC
- NFKB1 (nuclear factor kappa B subunit 1): DTC
- ALOX15B (arachidonate 15-lipoxygenase type B): DTC
- PKM (pyruvate kinase M1/2): DTC
